NONHSAG008011
Homo sapiens, miEAA, NPInter precursor

microRNAs (2):
- hsa-mir-181c
- hsa-mir-181d
